Organism: Homo sapiens
Source: ChEA3 tissue library, fibroblast
Content: genes co-expressed with the factor in samples of this tissue

Co-expressed genes (300):
RP11-346I3.2, MTND4P35, DUOX1, AL691477.1, AC005086.2, LRMDA, PIDD1, TMEM105, CTB-159G17.3, APOBEC3D, AC093826.1, ELOCP33, PTMAP5, PYHIN1, AC007347.1, AL645728.1, DISP2, CCDC69, VSIG1, FRMD1, RP5-1174J21.1, PRR27, RP3-499B10.3, AC069542.1, AC004953.1,
ZNF396, DCD, AC090154.1, CD209, ZNF157, RENBP, AC092933.4, MEFV, AL354828.2, IGHVII-30-43, MAP2K7, PNLIPP1, AC016739.2, CCDC57, OR1AB1P, TERB2, TNFSF14, CTC-281F24.3, MT-CO2, PSMD10P2, Z97634.3, HMGN2P46, RASL10B, INGX, AC073657.1,
TLR10, TADA2B, EXD1, YWHAQP5, AL353662.1, BEND2, KCNN1, HMGB1P39, PIWIL1, CH17-60O17.11, IGHVII-44-2D, GATD1, FAM9B, GLRA1, FBXW10, ABHD1, NPM1P40, MTND2P12, RP11-531F16.3, NECTIN4-AS1, BRDT, LYZ, AC004824.1, AC004824.2, AGBL4,
SMPD3, RP11-170N16.2, MYO1F, ZNF707, VAV1, ACER1, USP29, NCR1, AL353898.1, GNB5, NEUROD2, FRMPD1, RPL30P11, RP11-270M14.1, IGHVII-23-1, ZNF843, BNIP3P28, HCFC1R1, RASSF6, AC009977.1, PLA2G4B, RP11-231P20.2, RP11-846F4.6, PRSS27, IKZF3,
ATP5F1EP2, AC006509.7, RSPH10B2, MTCYBP19, RSPH10B, TFEB, FCN1, POTEE, CRLF2, STAP2, SLC44A4, AC008759.1, RP11-941H19.1, RP11-365F18.3, CLEC3A, UBE2Q2P1, IAPP, CD22, FAM197Y3, KLC3, RASSF9, KLRC1, MORN3, AC013262.1, ITGA2B,
KLK10, FAM197Y7, MAP4K1, ADAM11, CELA2A, CXCL16, C2orf92, VENTXP4, FBXW12, RPL21P135, SPN, MIEF2, TSLIG3C, AC016712.1, CH17-125A10.1, FGD5P1, SH2D3A, C5AR1, TBC1D30, CLEC7A, CDH17, RRAD, WDR97, CEP76, CCER2,
POU4F3, DIRAS2, SNX29P2, NLRP12, RASGRP4, WFDC8, TCF23, MDK, RP11-217O12.1, GFI1, GP2, RHBDF2, AK7, TRIM73, FN3K, ADIPOQ, MT-ATP6, IQANK1, UGT2B4, CHRNB4, XKR5, MAST1, AC005086.1, RP11-1113L8.6, FMNL1,
CTB-159G17.4, HLA-DQB1, LRFN3, MNT, IL2RG, CYP1A2, RCSD1, CCDC200, SULT2A1, MTCO2P2, CA6, ATOH1, TMEM266, SPATA31C1, NYAP2, CEACAM22P, RP13-198D9.4, CEACAM1, GRM1, FRMPD3, CXXC5, GMEB1, TBC1D27P, DYDC1, HSH2D,
C2orf81, AC009967.3, HRH4, RPS24P18, MRLN, PCDHB9, PGCKA1, STMND1, AC024060.1, AC131263.1, CXCR2, PRR19, VSTM1, FAM89B, KRTAP9-6, PROM2, ATP1A4, SMIM5, MTATP6P2, CATSPERG, CMB9-22P13.1, SIDT1, PRELID2, CRACR2B, HCAR1,
LSM7, CH17-248H7.2, CA1, LRRD1, KCNG4, LGALS4, IGHVII-20-3, PPM1K, PIGR, SLC19A3, SPACA6, CYP4F8, HAMP, FAM221A, G6PC2, CCDC27, TTLL10, PRR34, ACTR3C, TMC1, BCAS1, CTD-3088G3.8, L3MBTL1, SRL, STARD10,
MTCO1P18, KCNJ5, TMEM145, BICDL1, CCL15, CARD14, ZNF283, CDH26, SLC46A1, MOG, PRKD2, NOTO, LILRB1, ZNF785, RP11-153I24.5, CA7, SRGAP3, VWCE, KRT42P, RP11-492D6.3, ASB18, CTD-2547L16.3, FEV, SEC14L4, CCNB3P1,
TBXA2R, AL132640.1, TMEM168, TERB1, FFAR1, RAB6C, IARS2P1, FAXDC2, C16orf95, FPR2, DMC1, BICRA, GRK4, RP11-74B21.1, CYTH4, SPATA6L, CTD-2218G20.1, MTND4P6, APOBEC3A, BNIP3P37, FMO9P, PYGM, RP11-624J6.2, ACTG1P23, DDB2

Transcription factor: ZNF385A (zinc finger protein 385A)
